Organism: Homo sapiens
Source: Gene Ontology annotations
Aspect: molecular function
Evidence codes: IEA electronic annotation; IPI physical interaction

Genes annotated directly (2):
- DSCAM (DS cell adhesion molecule): enables, IPI with UNC5C PMID:22685302; IEA
- TUBB3 (tubulin beta 3 class III): enables, IPI with UNC5C PMID:28483977; IEA

GO term: netrin receptor binding
Binding to a netrin receptor.
Identifier: GO:1990890
Parent terms: is a signaling receptor binding
